DGLUCY (Homo sapiens): relations recorded in curated interaction databases

DGLUCY interacts with APP (BioGRID) [PMID 21832049]; BOLA3 (BioGRID) [PMID 27499296]; FAHD1 (BioGRID) [PMID 33961781]; GPR182 (BioGRID) [PMID 33961781]; GPR45 (BioGRID) [PMID 33961781]; LCOR (IntAct) [PMID 35914814]; MSRB2 (BioGRID) [PMID 27499296]; NDUFAF8 (BioGRID) [PMID 27499296]; NIPSNAP3A (BioGRID) [PMID 33961781]; NIPSNAP3B (BioGRID) [PMID 33961781]; P2RY8 (BioGRID) [PMID 33961781]; PAK5 (BioGRID) [PMID 27499296]; PSMA3 (IntAct/BioGRID) [PMID 25416956]; RIGI (BioGRID) [PMID 32513696]; SLC25A6 (BioGRID) [PMID 27499296]; TBCE (BioGRID) [PMID 35831314]; TRIM67 (BioGRID) [PMID 36215168]; YARS2 (BioGRID) [PMID 33961781].